Kinase: JMJD6 (jumonji domain containing 6, arginine demethylase and lysine hydroxylase)
Species: Homo sapiens
Database: KEA3, PhosphoSitePlus 2021 library
Content: substrates from PhosphoSitePlus

Substrates (1):
- H2AX (H2A.X variant histone)
